Organism: Mus musculus
Source: Mouse Genome Informatics, Mammalian Phenotype annotations of single-gene genotypes

Genes whose perturbation gives this phenotype (3):
- Atp6v1b1 (ATPase, H+ transporting, lysosomal V1 subunit B1): Atp6v1b1<vtx>/Atp6v1b1<vtx> PMID:28934385
- Pou3f4 (POU domain, class 3, transcription factor 4): Pou3f4<tm1Tno>/Y PMID:10464101; Pou3f4<tm1Tno>/Pou3f4<tm1Tno> PMID:10464101
- Slc4a7 (solute carrier family 4, sodium bicarbonate cotransporter, member 7): Slc4a7<tm1Krtz>/Slc4a7<tm1Krtz> PMID:16181686

Further genes annotated to more specific terms (3):
Slc12a6, Ndp, Slc26a4

Phenotype: abnormal type I spiral ligament fibrocytes
any structural anomaly of type I spiral ligament fibrocytes which occupy the region beneath the stria vascularis
Identifier: MP:0004293
Parent terms: is a abnormal spiral ligament fibrocyte morphology
Child terms with annotated genes: type I spiral ligament fibrocyte degeneration (3)
